Gene list: insular cortex
Species: Mus musculus
Database: Enrichr library Allen Brain Atlas
Set type: genes expressed above or below the brain average in a brain structure
Resource: http://www.brain-map.org/

Up-regulated or higher (301):
Abcb11, Abl1, Abtb1, Aco1, Actn4, Actr2, Adad1, Adam10, Adamts9, Adck1, Adgrl2, Adora2b, Afap1l1, Aga, Ager, Aggf1, Akirin1, Alg6, Alkbh8, Ankra2, Ankrd34a, Ap3s1, Apom, Arhgap19, Arhgap25,
Arl5c, Asah1, Asb7, Atoh8, Atxn7l3b, Aurkc, B4galt6, Bak1, Bmp4, Bnip3, Bok, Bpi, C10ORF90, C11ORF57, C1ORF185, C4ORF26, C5ORF52, Cask, Ccdc116, Ccdc59, Ccdc81, Ccin, Cckbr, Ccl5, Cd300lf,
Cdh10, Cdyl2, Chac1, Chic2, Chmp1a, Chrnd, Chsy3, Ciao2a, Cngb3, Cnnm3, Cnot1, Cnot7, Col19a1, Col9a2, Cox19, Cpa5, Ctnna2, Cwh43, Ahrr, CYP2C9, Cytip, D130043K22Rik, Dab2ip, Dact2, Dedd,
Dhrs3, Dhx34, Diablo, Disc1, Dkk2, Dnajb8, Dnmbp, Dnttip2, Dock3, Dolpp1, Dpp4, Dusp3, Dut, Dynlt4, Dyrk1a, E2f3, Eefsec, Efhd2, Efna1, Egr4, Ehbp1, Eipr1, Epn2, Evi2b, Exoc8,
Extl1, Fam120c, Fam171a2, Fancg, Fat1, Fat3, Fbf1, Fbxl2, Fbxo42, Fbxo45, Fcer2a, Fgfr1op2, Fgl1, Fjx1, Fli1, Frzb, Gadl1, Gask1a, Gbp5, Gipc1, Gjb4, Gmeb1, Gnb4, Gng2, Gng3,
Golga4, Gpr68, Grpr, Gsdma, Gtf2h3, Gtf2h4, Hace1, Hes1, Hilpda, Hint2, Hnf1a, Hnrnpf, Hoxa3, Hoxb2, Hs3st2, Hspa1l, Htr2a, Ier3, Ift56, Il17a, Ino80, Ints7, Irf5, Itga2b, Kcnk2,
Kctd11, Kel, Kiss1, Klk5, Klk9, Krt20, Lamb3, Laptm5, Leng9, Lgals12, Lins1, Lipt1, LOC102723545, Lrrc57, Lrriq1, LTO1, Lyzl1, Macrod2, Mep1a, Hgf, Mindy4, Mixl1, Mmadhc, MORC2, Mras,
Mrm3, Mrpl27, Msln, Mst1, Mtx2, Muc15, Myl4, Naa16, Nagk, Nanos2, Ndfip2, Ndst1, Ndst2, Negr1, Nexn, Npepl1, Nr5a1, Nt5c, Nudt14, Nvl, Or10p1, OR7C1, Otud6a, Paics, Pak5,
Pakap, Paox, Pars2, Pcdha9, Pcdhb4, Pcna, Pcsk9, Pdgfa, Pdia3, Pdia5, Pdlim5, Pex5, Pik3r1, Pik3r5, Pir, Pkdrej, Plaur, Pld4, Plk4, Plod2, Polr2k, Pon3, Pou2f2, Ppid, Ppm1g,
Ppm1k, Ppp1r35, Ppp1r3c, Ppp2cb, Ppp6c, Prkci, Prokr1, Prss16, Ptbp1, Rab9, Rag1, Ralbp1, Rbm11, Rdh12, Rhag, Rmnd1, Rnf130, Rnf138, Rsph4a, Rufy4, Samd4b, Sart1, Satb2, Sbno1, Scn11a,
Sdk1, Sel1l, Selplg, Sh3gl3, Siglecg, Slc30a4, Slc35f2, Slc68a1, Slc6a19, Slitrk5, Snx18, Sox18, Spaca3, Srr, St14, St6gal2, Sumo1, Susd5, Synpo2l, Tbrg1, Thra, Timm8b, Tlx2, Tmem120b, Tnnc1,
Traf4, Trappc2l, Trp53inp1, Ttc7, Tyrobp, Upf3b, Urgcp, Usp10, Utp25, Vkorc1l1, Vps72, Vps8, Wdr4, Wdr74, Wnt11, Xkr7, Xrcc6, Ypel3, Yy1, Zbtb34, Zdhhc9, Zfp524, Zfp697, Zfp830, Zmynd15,
ZNF595

Down-regulated or lower (300):
Mill2, Gltp, Dpysl5, Fam170b, Cpt1a, Eif1b, Msto1, Mogat1, Elf2, Rgs16, Ttyh2, Slc6a12, Chd7, Prr18, Wbp2nl, Gabra2, Slc29a4, Pdlim2, Ptch1, Ahcyl2, Gpr101, Glul, Mageh1, Kctd8, Zfp30,
Zfp423, Dkk4, B3galt5, Odf2l, P2rx5, Gjd4, Mier1, Arhgef40, Tektl1, Selenop, Pcnx3, Col4a5, Mtm1, Cachd1, Mex3c, Klk6, Phf20, Fzd8, Ptger1, Abat, Ccdc137, Isyna1, Slc25a39, Isca2, Vwf,
Endod1, Mkrn3, Zfp521, Tmem106c, Tie1, Iqsec1, Ankrd55, Avil, Tacr3, Ccdc146, Gast, Slc4a2, Igf2, Rpgr, Klf2, Mgp, Rasgrp3, Bcam, Serpind1, Ndufs8, Tube1, Maged2, Tead1, Pla2g7, Acadl,
Gfap, Sh3bgrl2, Clcn7, Suv39h2, Gpha2, Slc17a6, Gli3, Pigt, Gjb6, Adam11, Prpsap2, Odf1, Unc13c, Snx22, Itga3, Hormad1, Txnrd1, Apeh, Aqp4, Dcn, Csrp1, Dlk1, Crygn, Crebl2, Slc38a4,
Mapk15, Mettl21a, Vat1l, Tex11, Zcchc12, Zcrb1, Ttc38, Rnf13, ZNF566, Higd1a, Tmprss11f, Tspan6, Lrat, Nrf1, Ghr, Rps17, Foxl1, Ccdc18, Wdr72, Slc4a9, Ltbp3, Mobp, Serping1, Tymp, Mc3r,
Erich6b, Prkra, Ttk, Suox, Fgfr1, Gatm, Pkd2l1, Pmp22, Caprin2, Il17rb, SERPINB1, Agtr2, Pard6g, Rcan3, Arhgef10, Elof1, Parp2, Kcnj16, Or4n5, Atp7b, C1ql2, Dlec1, Glp1r, Daam2, Agtrap,
Gsn, Krt81, Pacs2, Bcan, Tpcn2, Unc5b, Cdhr4, Get1, Rarres2, Masp2, Plekhg2, Snx29, Serpinf1, Cd83, Itga2, Calb2, Trim56, Creb3l1, Atp13a4, Dscam, Phldb2, Magel2, Itih3, Slc10a4, Mki67,
Hmga1, Wdr31, Slc35f4, Ildr1, Micall2, Vwce, Hcrtr1, Lrig1, ZNF688, Sparc, Tspan2, Mcm8, ZNF726, Tpra1, Btd, Pla2r1, Kcnh8, C18ORF8, Trim28, Csf1, Ampd2, Dnpep, Upf2, Osbpl9, Myl9,
Nol7, Isl1, Ccnd3, Rpl3l, Lmx1b, Arhgap12, P2rx6, Cmtm5, Chrm5, Mthfd1, Pld5, Pigh, Lgals3bp, Mtrr, Ca2, Coq7, Tespa1, Lgi4, Usp40, Fnta, Mxra8, Ttc4, Tmprss12, Pank2, Sntb1,
Tjp3, Ptgds, Rft1, G6pdx, C2ORF61, C16ORF54, Or51s1, Wnt2b, Tmem225, S100a16, Kcnj13, Junb, Stard9, C16ORF52, Steap2, Amigo2, Arrdc1, Fbxl13, Amtn, Mmp7, Ldlr, Slc29a1, Adgre5, Optn, Dsg3,
Ece2, Alpk3, Atad5, Rps15a, Stx18, Pcsk4, Mrap2, Baiap3, Htr4, B3gnt5, Clic6, C16ORF62, Rec8, Nr1h3, Amy2b, Ddx55, Sp1, Sema4g, Slc25a34, Pnck, Spink8, Odad1, UTP14C, Grb10, Actr5,
Glis3, Orc3, Ccdc61, Ret, Dis3, Ezr, Prdx1, Nenf, Dpysl3, Lypd4, Vsig10, Osbpl7, Dock6, Slc2a4, Adamts1, Mmp15, Shd, Tspan8, Cecr2, N4bp2, Igsf10, Cp, Gabrg1, Sgcg, Or6s1
